Gene set: TG(18:3(6Z,9Z,12Z)/20:1(11Z)/22:6(4Z,7Z,10Z,13Z,16Z,19Z))
Species: Homo sapiens
Database: Harmonizome dataset HMDB Metabolites of Enzymes
Link: http://www.hmdb.ca/metabolites/HMDB53011
Set type: metabolite
Association: protein-metabolite associations by manual literature curation
Measurement: association by literature curation

Genes (34):
- LIPE (lipase E, hormone sensitive type)
- PNPLA4 (patatin like domain 4, phospholipase and triacylglycerol lipase)
- LIPG (lipase G, endothelial type)
- LPL (lipoprotein lipase)
- PNLIP (pancreatic lipase)
- APOA5 (apolipoprotein A5)
- MOGAT3 (monoacylglycerol O-acyltransferase 3)
- P4HB (prolyl 4-hydroxylase subunit beta)
- LIPF (lipase F, gastric type)
- DGAT2 (diacylglycerol O-acyltransferase 2)
- DGAT1 (diacylglycerol O-acyltransferase 1)
- LIPA (lipase A, lysosomal acid type)
- SLC27A1 (solute carrier family 27 member 1)
- CPT1A (carnitine palmitoyltransferase 1A)
- APOA1 (apolipoprotein A1)
- CD36 (CD36 molecule (CD36 blood group))
- PNLIPRP2 (pancreatic lipase related protein 2 (gene/pseudogene))
- LIPC (lipase C, hepatic type)
- CEL (carboxyl ester lipase)
- CETP (cholesteryl ester transfer protein)
- MGLL (monoglyceride lipase)
- PLB1 (phospholipase B1)
- APOC3 (apolipoprotein C3)
- CPT1B (carnitine palmitoyltransferase 1B)
- MOGAT1 (monoacylglycerol O-acyltransferase 1)
- APOE (apolipoprotein E)
- PNLIPRP1 (pancreatic lipase related protein 1)
- APOB (apolipoprotein B)
- CES1 (carboxylesterase 1)
- APOA4 (apolipoprotein A4)
- CPT2 (carnitine palmitoyltransferase 2)
- PNPLA3 (patatin like domain 3, 1-acylglycerol-3-phosphate O-acyltransferase)
- MTTP (microsomal triglyceride transfer protein)
- MOGAT2 (monoacylglycerol O-acyltransferase 2)
